Curated Gene Ontology annotations of one organism
Evidence codes: ISS sequence or structural similarity

L-lactate dehydrogenase (NAD+) activity (molecular function, GO:0004459)
- ldha (L-lactate dehydrogenase A chain): enables, ISS

Organism: Sphyraena idiastes
